GO term: D-glucose transmembrane transport
Species: Xenopus tropicalis
Database: Gene Ontology annotations
Description: The process in which D-glucose is transported across a membrane.
Identifier: GO:1904659
Synonyms: glucose transmembrane transport
Parent terms: is a hexose transmembrane transport
Child terms with annotated genes: renal D-glucose absorption (3); D-glucose import across plasma membrane (15)
Aspect: biological process
Evidence codes: IBA biological aspect of ancestor; IEA electronic annotation

Genes annotated directly (5):
- slc5a2 (solute carrier family 5 (sodium/glucose cotransporter), member 2): acts upstream of or within, IEA
- slc2a12 (solute carrier family 2 (facilitated glucose transporter), member 12): involved in, IBA
- slc2a10 (solute carrier family 2 (facilitated glucose transporter), member 10): involved in, IBA
- slc45a1 (solute carrier family 45 member 1): acts upstream of or within, IEA
- slc2a8 (solute carrier family 2 member 8): involved in, IBA

Further genes annotated to more specific terms (14):
- LOC116406445 (sodium/glucose cotransporter 1-like)
- slc2a1 (solute carrier family 2 (facilitated glucose transporter), member 1)
- slc2a11 (solute carrier family 2 member 11)
- slc2a11.2 (solute carrier family 2 member 11 gene 2)
- slc2a11l2 (solute carrier family 2, facilitated glucose transporter member 11-like 2)
- slc2a2 (solute carrier family 2 member 2)
- slc2a3 (solute carrier family 2 member 3)
- slc2a4 (solute carrier family 2 (facilitated glucose transporter), member 4)
- slc2a5 (solute carrier family 2 member 5)
- slc2a7 (solute carrier family 2 member 7)
- slc2a9 (solute carrier family 2 member 9)
- slc2a9l (solute carrier family 2, facilitated glucose transporter member 9 like)
- slc5a1 (solute carrier family 5 member 1, gene 1)
- trarg1 (trafficking regulator of GLUT4 (SLC2A4) 1)
